nose disease
Homo sapiens, Harmonizome dataset DISEASES Experimental Gene-Disease Association Evidence Scores

Set type: disease
Association: gene-disease associations by integrating evidence from experimental studies
Measurement: genetic association by data aggregation from genome-wide association and other genetic association studies

Genes (12):
- EMSY (EMSY transcriptional repressor, BRCA2 interacting)
- SLC25A46 (solute carrier family 25 member 46)
- ENTPD6 (ectonucleoside triphosphate diphosphohydrolase 6)
- IL2 (interleukin 2)
- CLEC16A (C-type lectin domain containing 16A)
- EPS15 (epidermal growth factor receptor pathway substrate 15)
- GLI3 (GLI family zinc finger 3)
- DNAH5 (dynein axonemal heavy chain 5)
- TMEM108 (transmembrane protein 108)
- CROCC (ciliary rootlet coiled-coil, rootletin)
- TSLP (thymic stromal lymphopoietin)
- ABL2 (ABL proto-oncogene 2, non-receptor tyrosine kinase)
